GO term: proteasome regulatory particle, base subcomplex
Species: Saccharomyces cerevisiae S288C
Database: Gene Ontology annotations
Description: The subcomplex of the proteasome regulatory particle that directly associates with the proteasome core complex.
Identifier: GO:0008540
Parent terms: is a protein-containing complex; part of proteasome regulatory particle
Aspect: cellular component
Evidence codes: IBA biological aspect of ancestor; IDA direct assay; IEA electronic annotation; IPI physical interaction

Genes annotated directly (11):
- NAS2 (Nas2p): colocalizes with, IBA
- RPN1 (proteasome regulatory particle base subunit RPN1): part of, IDA PMID:9741626; IBA
- RPN10 (proteasome regulatory particle base subunit RPN10): part of, IDA PMID:9741626; IBA
- RPN2 (proteasome regulatory particle base subunit RPN2): part of, IDA PMID:9741626; IBA
- RPT1 (proteasome regulatory particle base subunit RPT1): part of, IDA PMID:9741626; IBA; IEA
- RPT2 (proteasome regulatory particle base subunit RPT2): part of, IDA PMID:9741626; IBA; IEA
- RPT3 (proteasome regulatory particle base subunit RPT3): part of, IDA PMID:11742986; IDA PMID:9741626; IBA; IEA
- RPT4 (proteasome regulatory particle base subunit RPT4): part of, IDA PMID:11742986; IDA PMID:9741626; IBA; IEA
- RPT5 (proteasome regulatory particle base subunit RPT5): part of, IDA PMID:11742986; IDA PMID:9741626; IBA; IEA
- RPT6 (proteasome regulatory particle base subunit RPT6): part of, IDA PMID:11742986; IDA PMID:9741626; IBA; IEA
- UBR1 (E3 ubiquitin-protein ligase UBR1): part of, IPI with RPN2 PMID:10688918; IPI with RPT1 PMID:10688918; IPI with RPT6 PMID:10688918
